# Alport Syndrome

Organism: Homo sapiens
Source: DisGeNET, curated associations
Class: Disease or Syndrome

Associated genes (4):
- COL4A3 (collagen type IV alpha 3 chain): score 0.70; CTD, GENOMICS_ENGLAND; 2 papers
- COL4A5 (collagen type IV alpha 5 chain): score 0.70; CLINGEN, GENOMICS_ENGLAND; 12 papers
- COL4A4 (collagen type IV alpha 4 chain): score 0.40; GENOMICS_ENGLAND; 1 papers
- MYH9 (myosin heavy chain 9): score 0.31; CTD; 1 papers

UMLS: C1567741
